Disease: Hemimegalencephaly
Species: Rattus norvegicus
Database: Rat Genome Database disease ontology annotations
Description: Rare MALFORMATIONS OF CORTICAL DEVELOPMENT, GROUP I characterized by the enlargement of one side of the brain. It is associated with seizures, partial paralysis, and mental retardation.
Identifier: DOID:9008237
Synonyms: hemimegalencephalies; Unilateral Macrocephalies; Unilateral Macrocephaly; Unilateral Megalencephalies; unilateral megalencephaly
Parent terms: is a Macrocephaly
Child terms with annotated genes: Sebaceous Nevus Syndrome and Hemimegalencephaly (2)
Evidence codes: ISO sequence orthology

Genes annotated directly (9):
- Mtor (mechanistic target of rapamycin kinase): ISO from ClinVar PMID:23449172
- Ep300 (EP300 lysine acetyltransferase): ISO from ClinVar PMID:25741868
- Med12 (mediator complex subunit 12): ISO from ClinVar PMID:25741868
- Pten (phosphatase and tensin homolog): ISO from ClinVar PMID:25741868
- Grin1 (glutamate ionotropic receptor NMDA type subunit 1): ISO from ClinVar PMID:25741868
- Foxp1 (forkhead box P1): ISO PMID:22759905
- Tsc2 (TSC complex subunit 2): ISO from ClinVar PMID:25741868
- Rps6 (ribosomal protein S6): ISO from ClinVar
- Pik3ca (phosphatidylinositol-4,5-bisphosphate 3-kinase, catalytic subunit alpha): ISO from ClinVar PMID:15016963

Further genes annotated to more specific terms (2):
Kras, Nras
